Curated Gene Ontology annotations of one organism
Evidence codes: EXP inferred from experiment; IDA direct assay

extracellular region (cellular component, GO:0005576)
- P82390 (Aurein-2.3): located in, EXP PMID:10951191; located in, EXP PMID:15721491
- P82391 (Aurein-2.4): located in, EXP PMID:10951191
- P69021 (Aurein-3.1): located in, EXP PMID:10951191; located in, EXP PMID:15721491
- P69019 (Aurein-2.5): located in, EXP PMID:10951191; located in, EXP PMID:15721491
- P82389 (Aurein-2.2): located in, EXP PMID:10951191; located in, EXP PMID:15721491
- P69031 (Aurein-5.2): located in, EXP PMID:10951191; located in, EXP PMID:15721491

defense response to Gram-negative bacterium (biological process, GO:0050829)
- P69019: involved in, IDA PMID:31358802

defense response to Gram-positive bacterium (biological process, GO:0050830)
- P69019: involved in, IDA PMID:31358802

channel activity (molecular function, GO:0015267)
- P69019: enables, IDA PMID:31358802

lipid binding (molecular function, GO:0008289)
- P69019: enables, EXP PMID:31358802

Organism: Ranoidea aurea
